vascular associated smooth muscle cell
Danio rerio, ZFIN single-gene phenotypes, by affected structure or process

Identifier: ZFA:0009181
Synonyms: vascular associated smooth muscle cells
Parent terms: is a mural cell; is a smooth muscle cell
Aspect: zebrafish anatomy

Genes whose perturbation gives this phenotype (1):
- foxc1a (forkhead box C1a): (decreased amount) foxc1a<ua1017/ua1017> ZDB-PUB-190615-13
